pyridoxine metabolic process
Candida albicans SC5314, Gene Ontology annotations

The chemical reactions and pathways involving pyridoxine, 2-methyl-3-hydroxy-4,5-bis(hydroxymethyl)pyridine, one of the vitamin B6 compounds. Pyridoxal, pyridoxamine and pyridoxine are collectively known as vitamin B6, and are efficiently converted to the biologically active form of vitamin B6, pyridoxal phosphate.

Identifier: GO:0008614
Synonyms: pyridoxine metabolism
Parent terms: is a vitamin B6 metabolic process
Child terms with annotated genes: pyridoxine biosynthetic process (2)
Aspect: biological process
Evidence codes: IBA biological aspect of ancestor

Genes annotated directly (1):
- SNO1 (putative pyridoxal 5'-phosphate synthase): involved in, IBA

Further genes annotated to more specific terms (2):
SNZ1, PDX3
